Curated Gene Ontology annotations of one organism
Evidence codes: EXP inferred from experiment; IDA direct assay; IMP mutant phenotype; ISS sequence or structural similarity

glycerol kinase activity (molecular function, GO:0004370)
- glpK (Glycerol kinase): enables, ISS

murein tripeptide carboxypeptidase activity (molecular function, GO:0061473)
- mpaA (Murein peptide amidase A): enables, IDA PMID:22970852

protein homodimerization activity (molecular function, GO:0042803)
- hemF (Oxygen-dependent coproporphyrinogen-III oxidase): enables, ISS

transaldolase activity (molecular function, GO:0004801)
- tal (Transaldolase): enables, ISS

zinc ion binding (molecular function, GO:0008270)
- mpaA: enables, IDA PMID:22970852

glycerol metabolic process (biological process, GO:0006071)
- glpK: involved in, ISS

peptidoglycan catabolic process (biological process, GO:0009253)
- mpaA: involved in, IDA PMID:22970852

positive regulation of DNA-templated transcription (biological process, GO:0045893)
- luxO (Luminescence regulatory protein LuxO): involved in, EXP PMID:17234887

positive regulation of bioluminescence (biological process, GO:1905087)
- ihfB (Integration host factor subunit beta): involved in, IMP PMID:27191515
- ihfA (Integration host factor subunit alpha): involved in, IMP PMID:27191515

Organism: Vibrio campbellii ATCC BAA-1116
